Organism: Homo sapiens
Source: Enrichr library PFOCR Pathways 2023
Set type: genes read from a pathway figure of a published paper
Resource: https://pfocr.wikipathways.org/

Genes (9):
PTEN AKT1 PDK1 MTOR TSC1 TSC2 EIF4EBP1 RPS6KB1 PI3

Set: PMC5746469 F3
Study: PMC5746469
